# HMGN2 (high mobility group nucleosomal binding domain 2)

Organism: Homo sapiens
Source: TransmiR v3, ChIP-seq

Level 1: binding at a predicted promoter (4):
hsa-mir-6724-1 hsa-mir-3648-1 hsa-mir-6724-3 hsa-mir-10401
